glutamate binding
Caenorhabditis elegans, Gene Ontology annotations

Binding to glutamate, the anion of 2-aminopentanedioic acid.

Identifier: GO:0016595
Synonyms: glutamic acid binding
Parent terms: is a amino acid binding; is a carboxylic acid binding
Aspect: molecular function
Evidence codes: IDA direct assay

Genes annotated directly (1):
- glc-1 (Glutamate-gated chloride channel alpha): enables, IDA PMID:21572436
